Organism: Bos taurus
Source: Gene Ontology annotations
Aspect: biological process
Evidence codes: IBA biological aspect of ancestor

Genes annotated directly (1):
- ARL6IP5 (ADP ribosylation factor like GTPase 6 interacting protein 5): involved in, IBA

Further genes annotated to more specific terms (160):
CSN2, PICALM, TNFRSF1A, PTK2B, CD74, SRRM3, TIFAB, CRYAB, ATP9A, ARFIP1, GNAO1, FKBP1A, SPX, APPL2, SYP, GJA1, RAB23, A0A3Q1LVG5, ANKRD13B, MMP9, VPS35, PIM3, FKBP1B, ABHD17A, APOE,
ARHGAP1, OSR1, FAM76B, KCNK9, TPR, KCNH2, CRYAA, A0A3Q1NCE9, GH1, LRSAM1, WNK3, ADRA2A, SERGEF, RACK1, NEUROG1, DERL3, HMGCR, SNX3, NOTCH1, RAP1B, CHP1, RSAD2, YWHAB, CD84, ANKRD13A,
UBE2J1, MAPK3, ERLEC1, UNC119, NOC4L, PNKD, HTR1B, CSK, CLDN3, SLC30A1, F2R, NR1H3, SNCA, DRD4, ANKRD13D, TFF2, NUP153, WDR54, NPVF, CALM2, BARD1, EPO, FOXO1, PRKCB, ADIPOQ,
UBAC2, APOA2, PLN, G3MWX2, IGF1, CBARP, DNM1, CD200, A0AAF6Z7L1, PACSIN3, COMMD1, ERP29, APOC2, ANXA1, RAP1A, UCP2, SCAMP5, FRMD4A, PIP4P2, RHBDF2, ACTN2, DPH3, PKDCC, SYT11, NOS1,
CHGA, CRY1, INPP5K, IRS2, CABP1, VPS4B, KCNB1, SHH, PROM2, INSIG1, DYSF, CRY2, LEP, UBQLN2, LRPAP1, VAMP8, DERL2, DRD2, A0AAA9TJD5, INS, TNF, OAZ3, VAMP3, ANKRD27, PRTN3,
OAZ2, SYT4, INHBB, NEDD4L, NEDD4, PARK7, FERMT1, PPM1F, STXBP3, IRS1, APOD, GRB10, OS9, GHRL, ALDH7A1, SNX12, MCUB, SIRT4, OPRM1, KCNRG, LYPLA1, AKT1, NCKAP1L, EPHA3, THBS1,
RHBDF1, SVIP, GPM6B, PID1, ABCC8, SDCBP, DRD3, SCT, PTGER3, UFM1

GO term: negative regulation of transport
Any process that stops, prevents, or reduces the frequency, rate or extent of the directed movement of substances (such as macromolecules, small molecules, ions) into, out of or within a cell, or between cells, by means of some agent such as a transporter or pore.
Identifier: GO:0051051
Synonyms: down regulation of transport; down-regulation of transport; downregulation of transport
Parent terms: is a negative regulation of biological process; is a regulation of transport
Regulates: negatively regulates transport
Child terms with annotated genes: negative regulation of vesicle fusion (2); negative regulation of nucleobase-containing compound transport (2); negative regulation of lipid transport (12); negative regulation of intracellular transport (21); negative regulation of transporter activity (5); negative regulation of organic acid transport (4); negative regulation of transmembrane transport (31); negative regulation of monoatomic ion transport (24); negative regulation of endocytosis (22); negative regulation of secretion (69); negative regulation of protein transport (54); negative regulation of neurotransmitter transport (5); negative regulation of norepinephrine uptake (1); negative regulation of amine transport (3)
